Organism: Homo sapiens
Source: Orphanet rare diseases and associated genes

Associated genes (1):
- DHTKD1 (dehydrogenase E1 and transketolase domain containing 1): disease-causing germline mutation(s), PMID:23141293

Disease: 2-aminoadipic 2-oxoadipic aciduria
A rare disorder of lysine and tryptophan metabolism characterized by 2-aminoadipic and 2-oxoadipic aciduria. Patients may also present with increased urinary excretion of alpha-hydroxyadipic acid. Variable clinical presentations have been found in patients including hypotonia, developmental delay, mild to severe intellectual disability, ataxia, epilepsy, and behavioral disorders (most commonly attention deficit hyperactivity disorder). However, many individuals with the biochemical phenotype are completely asymptomatic and thus the clinical significance of the condition is questionable.
Identifier: ORPHA:79154
Parent terms: is a Disorder of lysine and hydroxylysine metabolism; is a Neurometabolic disease
